Organism: Homo sapiens
Source: ChEA3, Enrichr query co-occurrence library
Content: the 300 genes that most often appear with the factor in gene lists submitted for enrichment analysis

Co-occurring genes (298):
DLEC1, CYP21A2, ADGRD1, TTC23, CSMD1, KCNMB3, PADI3, ZSCAN5B, SPTA1, FANCA, LRP1B, MAGI2, ADGRG1, MMP25, UGT2B4, TIMP2, SMYD3, OTOF, IFFO1, MCPH1, BTN2A2, PRRC2A, RNF213, NLRP13, SLC39A10,
SULF2, SLIT2, TACC2, PTPRH, SLC6A2, DLGAP2, MYOM2, CPNE7, SIPA1L2, PCDHB16, ADAMTS7, ARHGAP6, MYH8, OBSCN, GNPDA1, ITGA2, DAZL, LIMS2, ADAMTSL3, DNAH3, FER1L6, CFAP74, ZNF556, NLRP8, INSRR,
BTN3A2, NCOR2, CDH19, EBF4, MYH7B, ITGA6, PIK3CA, ITGA10, KDM4C, COL8A2, CACNA2D1, CNTNAP2, PDE1C, AOC1, PKN1, B4GAT1, FGFR1, CCDC7, UTP20, S1PR4, PLEK, NLGN2, ATP2A3, KRT40, SCN8A,
DRC9, CPOX, MUCL3, WDR36, MAP4, ZSCAN5A, STAB2, FAT4, MT-TP, CACNA1A, PPARGC1A, MGAM, NLRP5, SLC28A1, KLHL2, COMP, FOXC2, DPEP1, TLN2, SCN10A, TSPAN7, SLC6A15, NPEPPS, ITGAE, ADCY2,
DNAH1, RP1L1, SNX29, BDH1, LPP, BTN3A3, VEGFB, PLEKHG4B, UGT2B7, KIAA1549L, AKR1C1, VPS13B, CASTOR3P, ADGRG5, MAP2K3, IQGAP2, CASP10, PTPRC, USH2A, LAMB3, SP140, SERPINB8, TTN, COL9A3, NEBL,
CCDC73, ANAPC1, PCDH10, EFNA3, GBP3, ADAMTSL1, FUT9, CYP4X1, FOXO6, PXDN, FOSL2, ATOH8, IGF1R, PCDHGA5, TULP2, PSMD13, IFITM3, MTUS1, SLC18A1, HGSNAT, COL5A3, ALDH1A2, MORF4L1, RBM5, DPYSL2,
KCNH4, BCR, LRRIQ1, PMEL, PES1, MYH4, MYH13, RTN1, PHACTR1, DLG5, COLQ, DOCK5, OGDHL, SOAT2, TMPRSS15, SOCS1, PLG, LAMA1, RPS6KA2, ST8SIA5, PCDH1, GLDC, SIRPB1, DNAH7, SLC6A16,
NLRP11, ZNF772, MT1G, IFI44L, ZNF534, AKR1C4, NLRP9, USP41P, DHTKD1, TRIM37, NFATC4, CYBA, CD37, TRAPPC9, GP5, PIKFYVE, TWIST2, SLC16A14, GALNT13, MACROD2, GPR158, MYO3A, CHD6, MYL9, LBP,
SNX21, LRBA, CA2, GJA5, CLVS1, SAXO1, MEGF6, EDN2, SLC45A1, ADAMTS3, HGFAC, TMEM132D, FZD1, ERLN, SLC29A4, MEST, THNSL2, RAB43, JAKMIP3, ERCC2, FBXO27, PLIN1, TUSC3, DDX60, MSR1,
COL6A6, ITGA11, GSTA1, KCND1, L1CAM, SYNE1, FYN, SAR1A, AIRE, CIMAP1D, ATP8B3, STAC3, ITGA7, ABCA6, MGAT5B, PXMP2, VMO1, CACNA1G, GH1, ETV1, ZFP36L1, SFXN1, GAS1, MSRA, VCL,
CAB39L, ATP12A, SORBS3, NPRL3, BASP1, PLA2G6, KRT83, LSAMP, NCAM2, PAK2, PDE10A, GLP1R, NOTCH4, SEMA6B, DCC, CCBE1, MYOF, CTSW, BORA, CLTCL1, CNBD2, ZNF703, TFCP2, ZNF716, GK,
ZFY, ZIM3, MT1M, ZNF486, ZSCAN5DP, THTPA, PCSK7, LY9, PTPRN2, CCDC9, ABCA7, PLXNB2, KLHL33, OSBP2, GSE1, A4GALT, LAPTM5, PKHD1, TNS1, TNFRSF11A, GPR39, MAPRE2, NCOA3

Transcription factor: ZSCAN5C (zinc finger and SCAN domain containing 5C)
